# tau-protein kinase activity

Organism: Canis lupus familiaris
Source: Gene Ontology annotations
Aspect: molecular function
Evidence codes: IBA biological aspect of ancestor; IEA electronic annotation

Catalysis of the reaction: ATP + tau-protein = ADP + O-phospho-tau-protein on serine and threonine residues.

Genes annotated directly (3):
- GSK3B (glycogen synthase kinase 3 beta): enables, IEA; IBA
- MARK2 (microtubule affinity regulating kinase 2): enables, IEA; IBA
- BRSK1 (BR serine/threonine kinase 1): enables, IEA; IBA

Genes annotated directly: enables, IEA (14):
A0A8I3MLJ8, A0A8I3MLK3, BRSK2, GSK3A, MARK1, NIM1K, NUAK1, NUAK2, PRKAA1, TSSK1, TSSK2, TSSK3, TSSK4, TSSK6

Genes annotated directly: enables, IBA; IEA (5):
- MARK3 (microtubule affinity regulating kinase 3)
- MARK4 (microtubule affinity regulating kinase 4)
- SIK1 (salt inducible kinase 1)
- SIK3 (SIK family kinase 3)
- TSSK5 (testis specific serine kinase 5)

Identifier: GO:0050321
Synonyms: [Tau protein] kinase activity
Parent terms: is a protein serine/threonine kinase activity
